nemaline myopathy 5
Rattus norvegicus, Rat Genome Database disease ontology annotations

This disease is a nemaline myopathy that has material basis in autosomal dominant or recessive inheritance of a mutation(s) in the TNNT1 gene on chromosome 19q13.

Identifier: DOID:9009369
Synonyms: TNNT1-RELATED DISORDER
Parent terms: is a nemaline myopathy
Child terms with annotated genes: nemaline myopathy 5B (1); nemaline myopathy 5C (1); nemaline myopathy 5A (2)
Evidence codes: ISO sequence orthology

Genes annotated directly (2):
- Mvk (mevalonate kinase): ISO from ClinVar PMID:16835861
- Tnnt1 (troponin T1, slow skeletal type): ISO from ClinVar PMID:10952871
